Organism: Homo sapiens
Source: Enrichr library DisGeNET
Set type: genes associated with a disease
Resource: https://www.disgenet.org

Genes (63):
RAB3GAP1, SLC25A19, KIF2A, PHGDH, ADGRG1, DAG1, RXYLT1, RMDN2, B4GAT1, DCX, RAB18, FTO, PSAT1, TMTC3, TUBA3E, POMK, CRK, POMT2, PAFAH1B1, CRADD, ATP6V0A2, SYBU, NBN, TUBB2B, ZIC1,
FKTN, YWHAE, CD6, OCLN, ARX, KIAA0319, DISC1, RELN, ATP6V1A, RNU4ATAC, TUBA1A, TUBA1B, COL4A1, PEX13, HIC1, ACTG1, KATNB1, PTAFR, B3GALNT2, ATP6V1E1, LARGE1, POMT1, NDE1, POMGNT2, ACTB,
LAMB1, CAST, TBC1D20, CRPPA, TUBB3, RMDN3, POMGNT1, RMDN1, TUBG1, RAB3GAP2, CDK5, WDR62, FKRP

Gene set: Lissencephaly
